TG(18:4(6Z,9Z,12Z,15Z)/14:1(9Z)/20:5(5Z,8Z,11Z,14Z,17Z))
Homo sapiens, Harmonizome dataset HMDB Metabolites of Enzymes

Link: http://www.hmdb.ca/metabolites/HMDB55401
Set type: metabolite
Association: protein-metabolite associations by manual literature curation
Measurement: association by literature curation

Genes (34):
- APOA1 (apolipoprotein A1)
- APOA4 (apolipoprotein A4)
- APOA5 (apolipoprotein A5)
- APOB (apolipoprotein B)
- APOC3 (apolipoprotein C3)
- APOE (apolipoprotein E)
- CD36 (CD36 molecule (CD36 blood group))
- CEL (carboxyl ester lipase)
- CES1 (carboxylesterase 1)
- CETP (cholesteryl ester transfer protein)
- CPT1A (carnitine palmitoyltransferase 1A)
- CPT1B (carnitine palmitoyltransferase 1B)
- CPT2 (carnitine palmitoyltransferase 2)
- DGAT1 (diacylglycerol O-acyltransferase 1)
- DGAT2 (diacylglycerol O-acyltransferase 2)
- LIPA (lipase A, lysosomal acid type)
- LIPC (lipase C, hepatic type)
- LIPE (lipase E, hormone sensitive type)
- LIPF (lipase F, gastric type)
- LIPG (lipase G, endothelial type)
- LPL (lipoprotein lipase)
- MGLL (monoglyceride lipase)
- MOGAT1 (monoacylglycerol O-acyltransferase 1)
- MOGAT2 (monoacylglycerol O-acyltransferase 2)
- MOGAT3 (monoacylglycerol O-acyltransferase 3)
- MTTP (microsomal triglyceride transfer protein)
- P4HB (prolyl 4-hydroxylase subunit beta)
- PLB1 (phospholipase B1)
- PNLIP (pancreatic lipase)
- PNLIPRP1 (pancreatic lipase related protein 1)
- PNLIPRP2 (pancreatic lipase related protein 2 (gene/pseudogene))
- PNPLA3 (patatin like domain 3, 1-acylglycerol-3-phosphate O-acyltransferase)
- PNPLA4 (patatin like domain 4, phospholipase and triacylglycerol lipase)
- SLC27A1 (solute carrier family 27 member 1)
